microRNA set: AGUUCAG
Species: Gallus gallus
Database: miEAA, miRBase Seed family mature

microRNAs (1):
gga-miR-12223-5p
